Organism: Homo sapiens
Source: miEAA, miRTarBase mature

microRNAs (1):
hsa-miR-335-5p

microRNA set: TBKBP1
